COMMD5 (Homo sapiens): relations recorded in MSigDB transcription factor motif sets

COMMD5 has its expression controlled by ELK1; GABPA; GABPB2; LMO2; RUNX1.